# triglyceride lipase activity (GO:0004806)

Organism: Homo sapiens
Source: miEAA, GO Annotations indirect mature

microRNAs (327):
hsa-let-7b-5p, hsa-miR-1-3p, hsa-miR-1-5p, hsa-miR-106b-5p, hsa-miR-10b-5p, hsa-miR-1179, hsa-miR-1224-3p, hsa-miR-1228-3p, hsa-miR-1234-3p, hsa-miR-124-3p, hsa-miR-1245a, hsa-miR-1247-3p, hsa-miR-1248, hsa-miR-1249-5p, hsa-miR-125a-3p, hsa-miR-1277-5p, hsa-miR-1289, hsa-miR-129-5p, hsa-miR-1297, hsa-miR-1304-5p, hsa-miR-130b-5p, hsa-miR-1343-3p, hsa-miR-138-5p, hsa-miR-148b-3p, hsa-miR-149-3p,
hsa-miR-150-5p, hsa-miR-155-5p, hsa-miR-16-5p, hsa-miR-17-5p, hsa-miR-1827, hsa-miR-186-3p, hsa-miR-186-5p, hsa-miR-1910-3p, hsa-miR-1910-5p, hsa-miR-1915-3p, hsa-miR-193b-3p, hsa-miR-194-3p, hsa-miR-197-3p, hsa-miR-1976, hsa-miR-19a-3p, hsa-miR-19b-3p, hsa-miR-204-5p, hsa-miR-20a-5p, hsa-miR-20b-5p, hsa-miR-21-5p, hsa-miR-211-5p, hsa-miR-2113, hsa-miR-212-5p, hsa-miR-214-5p, hsa-miR-216a-5p,
hsa-miR-216b-5p, hsa-miR-219a-5p, hsa-miR-219b-3p, hsa-miR-2277-5p, hsa-miR-2355-3p, hsa-miR-23a-5p, hsa-miR-23b-5p, hsa-miR-24-3p, hsa-miR-25-5p, hsa-miR-26a-5p, hsa-miR-26b-5p, hsa-miR-2909, hsa-miR-29a-3p, hsa-miR-302f, hsa-miR-30a-3p, hsa-miR-30d-3p, hsa-miR-30e-3p, hsa-miR-31-5p, hsa-miR-3116, hsa-miR-3123, hsa-miR-3130-3p, hsa-miR-3163, hsa-miR-3176, hsa-miR-3187-3p, hsa-miR-3190-5p,
hsa-miR-3198, hsa-miR-3200-5p, hsa-miR-323a-3p, hsa-miR-335-5p, hsa-miR-342-3p, hsa-miR-34b-3p, hsa-miR-3529-5p, hsa-miR-3612, hsa-miR-3614-5p, hsa-miR-3646, hsa-miR-3663-5p, hsa-miR-3664-3p, hsa-miR-3677-5p, hsa-miR-3714, hsa-miR-371a-5p, hsa-miR-371b-5p, hsa-miR-372-5p, hsa-miR-373-5p, hsa-miR-374b-3p, hsa-miR-377-5p, hsa-miR-378a-5p, hsa-miR-379-5p, hsa-miR-3909, hsa-miR-3910, hsa-miR-3919,
hsa-miR-3922-3p, hsa-miR-3929, hsa-miR-3934-5p, hsa-miR-3973, hsa-miR-411-5p, hsa-miR-4278, hsa-miR-4279, hsa-miR-4284, hsa-miR-4287, hsa-miR-4292, hsa-miR-4294, hsa-miR-4308, hsa-miR-4309, hsa-miR-4330, hsa-miR-4433a-3p, hsa-miR-4435, hsa-miR-4436b-5p, hsa-miR-4438, hsa-miR-4446-5p, hsa-miR-4451, hsa-miR-4455, hsa-miR-4460, hsa-miR-4465, hsa-miR-4478, hsa-miR-4479,
hsa-miR-4495, hsa-miR-4524a-3p, hsa-miR-4524b-3p, hsa-miR-455-3p, hsa-miR-4635, hsa-miR-4640-5p, hsa-miR-4649-3p, hsa-miR-4650-3p, hsa-miR-4668-3p, hsa-miR-4676-5p, hsa-miR-4685-3p, hsa-miR-4687-5p, hsa-miR-4688, hsa-miR-4695-5p, hsa-miR-4699-5p, hsa-miR-4701-5p, hsa-miR-4704-3p, hsa-miR-4709-3p, hsa-miR-4722-3p, hsa-miR-4722-5p, hsa-miR-4726-5p, hsa-miR-4727-3p, hsa-miR-4727-5p, hsa-miR-4728-5p, hsa-miR-4731-5p,
hsa-miR-4732-5p, hsa-miR-4735-5p, hsa-miR-4738-3p, hsa-miR-4755-5p, hsa-miR-4757-5p, hsa-miR-4763-5p, hsa-miR-4766-5p, hsa-miR-4768-3p, hsa-miR-4769-3p, hsa-miR-4775, hsa-miR-4780, hsa-miR-4782-3p, hsa-miR-4793-3p, hsa-miR-4794, hsa-miR-485-5p, hsa-miR-487a-5p, hsa-miR-487b-5p, hsa-miR-489-3p, hsa-miR-5000-5p, hsa-miR-5006-3p, hsa-miR-5010-3p, hsa-miR-503-5p, hsa-miR-506-3p, hsa-miR-5088-3p, hsa-miR-510-5p,
hsa-miR-512-5p, hsa-miR-5189-3p, hsa-miR-518a-5p, hsa-miR-5197-3p, hsa-miR-519d-3p, hsa-miR-520g-3p, hsa-miR-520h, hsa-miR-527, hsa-miR-544a, hsa-miR-548a-3p, hsa-miR-548a-5p, hsa-miR-548ab, hsa-miR-548ad-5p, hsa-miR-548ae-5p, hsa-miR-548ak, hsa-miR-548am-5p, hsa-miR-548ap-5p, hsa-miR-548aq-5p, hsa-miR-548ar-3p, hsa-miR-548ar-5p, hsa-miR-548as-5p, hsa-miR-548au-5p, hsa-miR-548ay-5p, hsa-miR-548az-3p, hsa-miR-548b-5p,
hsa-miR-548bb-5p, hsa-miR-548c-5p, hsa-miR-548d-5p, hsa-miR-548e-3p, hsa-miR-548f-3p, hsa-miR-548h-5p, hsa-miR-548i, hsa-miR-548j-5p, hsa-miR-548l, hsa-miR-548n, hsa-miR-548o-5p, hsa-miR-548s, hsa-miR-548w, hsa-miR-548y, hsa-miR-552-3p, hsa-miR-5582-5p, hsa-miR-5585-3p, hsa-miR-5589-3p, hsa-miR-5589-5p, hsa-miR-559, hsa-miR-564, hsa-miR-5690, hsa-miR-5692a, hsa-miR-5692b, hsa-miR-5692c,
hsa-miR-5694, hsa-miR-570-3p, hsa-miR-5739, hsa-miR-575, hsa-miR-587, hsa-miR-588, hsa-miR-589-3p, hsa-miR-590-3p, hsa-miR-6085, hsa-miR-6086, hsa-miR-6131, hsa-miR-6134, hsa-miR-616-5p, hsa-miR-623, hsa-miR-640, hsa-miR-6499-3p, hsa-miR-650, hsa-miR-6500-3p, hsa-miR-6504-3p, hsa-miR-6508-3p, hsa-miR-6508-5p, hsa-miR-6509-3p, hsa-miR-6511a-5p, hsa-miR-6513-3p, hsa-miR-6514-3p,
hsa-miR-6516-5p, hsa-miR-652-3p, hsa-miR-656-5p, hsa-miR-658, hsa-miR-661, hsa-miR-664a-5p, hsa-miR-665, hsa-miR-6727-3p, hsa-miR-6729-3p, hsa-miR-6734-3p, hsa-miR-6738-3p, hsa-miR-6742-3p, hsa-miR-6743-5p, hsa-miR-6744-3p, hsa-miR-6747-3p, hsa-miR-6749-3p, hsa-miR-676-3p, hsa-miR-6764-5p, hsa-miR-6765-3p, hsa-miR-6766-3p, hsa-miR-6777-3p, hsa-miR-6778-3p, hsa-miR-6780b-3p, hsa-miR-6783-3p, hsa-miR-6785-5p,
hsa-miR-6789-5p, hsa-miR-6790-3p, hsa-miR-6791-5p, hsa-miR-6797-5p, hsa-miR-6807-5p, hsa-miR-6808-5p, hsa-miR-6811-3p, hsa-miR-6813-3p, hsa-miR-6813-5p, hsa-miR-6817-5p, hsa-miR-6821-3p, hsa-miR-6823-5p, hsa-miR-6824-5p, hsa-miR-6825-5p, hsa-miR-6831-3p, hsa-miR-6832-3p, hsa-miR-6832-5p, hsa-miR-6840-3p, hsa-miR-6843-3p, hsa-miR-6848-3p, hsa-miR-6852-3p, hsa-miR-6852-5p, hsa-miR-6878-3p, hsa-miR-6880-5p, hsa-miR-6882-3p,
hsa-miR-6883-5p, hsa-miR-6884-5p, hsa-miR-6893-5p, hsa-miR-7107-5p, hsa-miR-7112-5p, hsa-miR-7113-3p, hsa-miR-7113-5p, hsa-miR-7151-3p, hsa-miR-7160-5p, hsa-miR-744-5p, hsa-miR-764, hsa-miR-767-5p, hsa-miR-7844-5p, hsa-miR-7854-3p, hsa-miR-7977, hsa-miR-8055, hsa-miR-8062, hsa-miR-8067, hsa-miR-8074, hsa-miR-8079, hsa-miR-874-5p, hsa-miR-891a-3p, hsa-miR-93-5p, hsa-miR-939-3p, hsa-miR-940,
hsa-miR-9500, hsa-miR-99b-5p
